C4orf50
Homo sapiens, miEAA, miRTarBase mature

microRNAs (4):
hsa-miR-192-3p hsa-miR-4312 hsa-miR-4317 hsa-miR-489-3p
